Gene list: PHBL(WBbt:0004364)
Species: Caenorhabditis elegans
Database: WormEnrichr library Anatomic Associations WormBase 2018
Set type: genes associated with an anatomical structure

Genes (93):
Y55D5A.1, che-2, srh-74, nphp-4, R102.2, pdfr-1, qui-1, osm-9, K07C11.10, bra-1, npr-5, arl-13, clc-6, ceh-13, lite-1, srp-2, gpa-1, pdf-2, flp-7, egl-43, djr-1.2, eat-4, myrf-1, odr-8, dop-5,
flp-4, nphp-1, inx-13, gpc-1, cog-1, inx-19, gpa-6, mapk-15, dkf-1, snai-1, odr-4, arl-6, ift-81, unc-9, gpa-14, osm-10, gcy-12, tax-6, tub-1, ocr-2, ceh-14, mir-124, jbts-14, sgk-1, rgs-3,
gpa-2, arrd-4, srb-6, tbb-4, che-7, fut-1, dyf-11, dyf-3, gpa-3, sid-3, mks-5, ncr-1, nekl-1, cank-26, srh-18, amx-1, sra-39, dmsr-1, osm-3, gpa-13, ida-1, hasp-1, peli-1, nlp-1, ncs-1,
srd-16, vab-15, pdf-1, npr-1, clhm-1, pax-3, pnc-1, trpa-1, trak-1, ser-3, glp-1, cnx-1, hlh-14, pkc-1, kqt-3, gpa-9, C33A12.4, gpa-15
